# glutaminyl-tRNA aminoacylation

Organism: Candidozyma auris
Source: Gene Ontology annotations
Aspect: biological process
Evidence codes: IEA electronic annotation

The process of coupling glutamine to glutaminyl-tRNA, catalyzed by glutaminyl-tRNA synthetase. The glutaminyl-tRNA synthetase is a class-I synthetase. The activated amino acid is transferred to the 2'-OH group of a glutamine-accetping tRNA. The 2'-O-aminoacyl-tRNA will ultimately migrate to the 3' position via transesterification.

Genes annotated directly (1):
- CJI97_003365: acts upstream of or within, IEA

Identifier: GO:0006425
Parent terms: is a tRNA aminoacylation for protein translation
